# oocyte/zygote/embryo maturation arrest 11

Organism: Homo sapiens
Source: Rat Genome Database disease ontology annotations
Evidence codes: IAGP association of genotype and phenotype

An oocyte/zygote/embryo maturation arrest that is characterized by reduced or absent fertility and poor embryonic outcomes with assisted reproductive technology and that has material basis in homozygous mutation in the ASTL gene on chromosome 2q11.2.

Genes annotated directly (1):
- ASTL (astacin like metalloendopeptidase): IAGP from ClinVar; IAGP from OMIM

Identifier: DOID:0061313
Synonyms: oocyte maturation defect 11; OOMD11; OZEMA11
Parent terms: is a autosomal recessive disease; is a oocyte/zygote/embryo maturation arrest; is a Female Infertility
